mitogen-activated protein kinase binding (GO:0051019)
Caenorhabditis elegans, WormEnrichr library GO Molecular Function GeneRIF Predicted zscore

Set type: genes predicted for the term from their co-expression with genes already linked to it

Genes (200):
W03G11.4, nhr-88, mml-1, rhgf-3, rin-1, F32B5.7, egl-27, etr-1, nhr-3, Y57G11C.18, aex-3, jph-1, unc-116, unc-14, Y17G7B.21, unc-16, lit-1, Y50D7A.8, cbp-1, exc-7, rpm-1, nkb-1, F28C1.3, rpi-2, pis-1,
deb-1, smp-1, unc-26, unc-68, zfp-1, pld-1, tub-2, fmil-1, F32B5.6, atgp-1, mpz-1, vab-1, par-1, unc-33, sem-4, gfrl-1, mlk-1, unc-36, lin-59, pqn-87, nrx-1, vps-50, exc-5, fln-2, inx-1,
pry-1, gon-2, ark-1, tax-6, bam-2, ncr-1, egl-30, unc-43, daf-5, egl-15, slo-1, abts-3, F33G12.6, klp-4, zoo-1, K09F5.6, miz-1, cla-1, gap-1, gid-2, sma-9, hipr-1, lpin-1, dep-1, K02A6.3,
spc-1, magi-1, pde-6, unc-82, toe-4, unc-103, sea-2, vab-10, F26F12.3, gbb-1, tag-278, let-526, unc-13, ZC443.3, bug-1, unc-49, ncl-1, csnk-1, plc-1, pde-4, kin-29, cdh-1, C24A8.6, egl-8, plx-1,
ZC190.4, Y64G10A.7, B0198.3, hda-4, R04E5.8, rbc-1, hlh-30, acy-3, unc-70, spv-1, mrp-1, egl-44, pac-1, jac-1, T13H5.1, Y54G2A.26, W06H8.6, T23F2.2, frm-3, mca-3, unc-83, dyc-1, dnbp-1, F46G10.2, mef-2,
unc-10, wdfy-3, madd-2, ptp-3, tent-5, C34F6.10, pkc-1, unc-53, K05F1.6, zfh-2, unc-2, nhl-2, aakg-1, lst-6, hif-1, frm-1, Y39G10AR.11, lin-17, hecd-1, ptp-1, rgs-6, shn-1, nlr-1, kpc-1, T28D6.4,
lin-14, pde-2, sup-37, K10C3.4, mnk-1, let-756, tol-1, T28B11.1, gpb-1, F07C6.4, daf-2, mig-39, daf-4, dip-2, dlk-1, wdr-62, adm-2, unc-44, T04C9.1, dys-1, saeg-1, hlb-1, F43B10.1, tpa-1, frm-7,
mig-38, M02E1.1, pitp-1, C11E4.6, unc-79, plx-2, camt-1, egl-19, R06C1.6, dyn-1, akap-1, unc-73, dkf-2, egl-4, max-1, Y43F8C.3, mdt-15, clc-8, ephx-1, olrn-1, inx-10, vhp-1, phkb-1, kin-2, egl-10
